Organism: Homo sapiens
Source: Harmonizome dataset GO Biological Process Annotations 2025
Set type: biological process
Association: gene-biological process associations from curated gene annotations
Measurement: association by literature curation

Genes (20):
- CDKL5 (cyclin dependent kinase like 5)
- DSCAM (DS cell adhesion molecule)
- FYCO1 (FYVE and coiled-coil domain autophagy adaptor 1)
- GOLGA4 (golgin A4)
- ISLR2 (immunoglobulin superfamily containing leucine rich repeat 2)
- L1CAM (L1 cell adhesion molecule)
- LIMK1 (LIM domain kinase 1)
- MACF1 (microtubule actin crosslinking factor 1)
- MAP3K13 (mitogen-activated protein kinase kinase kinase 13)
- MAPT (microtubule associated protein tau)
- MEGF8 (multiple EGF like domains 8)
- NRP1 (neuropilin 1)
- NTN1 (netrin 1)
- POU4F2 (POU class 4 homeobox 2)
- SEMA5A (semaphorin 5A)
- SEMA7A (semaphorin 7A (JohnMiltonHagen blood group))
- SHTN1 (shootin 1)
- TWF2 (twinfilin actin binding protein 2)
- VEGFA (vascular endothelial growth factor A)
- ZFYVE27 (zinc finger FYVE-type containing 27)

Gene set: positive regulation of axon extension
Any process that activates or increases the frequency, rate or extent of axon extension. (Gene Ontology, GO_0045773)
Link: http://amigo.geneontology.org/amigo/term/GO:0045773
